Organism: Mus musculus
Source: miEAA, GO Annotations indirect mature

microRNAs (6):
mmu-miR-706 mmu-miR-3082-5p mmu-miR-883b-5p mmu-miR-1195 mmu-miR-3089-5p mmu-miR-804

microRNA set: origin recognition complex (GO:0000808)
